Gene set: MP:0004259 small placenta
Species: Mus musculus
Database: Enrichr library MGI Mammalian Phenotype 2017
Set type: genes associated with a phenotype

Genes (44):
Nsdhl Fgg Elp1 Npm1 Grb10 Ssr3 Stk11 Gjb3 Senp2 Ern1 Fbxl12 Braf Egfr Ehmt2 Ago2 Ddx3x Utf1 Snx13 Jup Amot Hgf Met Akt1 Arid1a Gjc1 Fzr1
Hsd17b2 Map2k1 Rictor Chm Mest Llgl2 Birc6 Igf2 G6pdx Elavl1 Kcnq1ot1 Rgcc Rapgef2 C3 Raf1 Epcam Peg10 Tex19.1
